Organism: Mus musculus
Source: Enrichr library ENCODE Histone Modifications 2015
Set type: genes marked by a histone modification in a cell type, from ChIP-seq
Resource: http://genome.ucsc.edu/ENCODE/downloads.html

Genes (2000):
1110032F04Rik, 1500012K07Rik, 1600014C23Rik, 1700012B09Rik, 1700016H13Rik, 1700018B08Rik, 1700025C18Rik, 1700028D13Rik, 1700028I16Rik, 1700039E22Rik, 1700045I19RIK, 1700051A21Rik, 1700092C10Rik, 1700113H08Rik, 1700125G02Rik, 2300002M23Rik, 2310005E17Rik, 2410004I01Rik, 2410017I17Rik, 2610035D17Rik, 2610035F20Rik, 2610316D01Rik, 2610318N02Rik, 2700069I18Rik, 2810405F15Rik,
3110082J24Rik, 4833422C13Rik, 4833428L15Rik, 4930444P10Rik, 4930447C04Rik, 4930448H16Rik, 4930487H11Rik, 4930511A02Rik, 4930540M03Rik, 4930556M19Rik, 4931419H13Rik, Grp, 5730460C07Rik, 6330410L21Rik, 6430584L05Rik, 9030612E09Rik, 9130024F11Rik, 9230009I02Rik, 9230112D13Rik, 9330182O14Rik, 9430021M05Rik, 9430041J12Rik, 9530036O11Rik, 9530059O14Rik, 9530080O11Rik,
A230077H06Rik, A330070K13Rik, A4galt, A730020E08Rik, A730056A06Rik, A830018L16Rik, A830052D11Rik, Aard, Aass, Abcc3, Dcc, Abcg4, Ace, Acot12, Acot5, Acsl6, Actn2, Acvr1c, Adad1, Adam11, Adam12, Adam22, Adam23, Adam33, Adamts13,
Adamts15, Adamts16, Adamts18, Adamts19, Adamts3, Adap1, Adap2, Adcy2, Add2, Adgra2, Adgrb3, Adgrf1, Adgrg1, Adgrg6, Adgrl3, Adgrv1, Adm2, Adra1b, Adra1d, Adra2b, Adra2c, Adrb1, AF529169, Afap1l2, Ago4,
AI118078, AI314831, AI504432, AI661453, AI836003, AI848285, Aif1l, Aifm3, Ajap1, Ak5, Akain1, Akap12, Akap19, Aldh1a2, Aldh1a3, Alk, Alkal1, Alkal2, Alox12b, Alox5, Alox8, Mak, Alpl, Altre, Alx1,
Alx4, Amer2, Amer3, Amn, Amph, Ankrd34c, Ankrd45, Ankrd53, Ankrd6, Ankrd60, Ankrd63, Anks1b, Ano2, Antxr1, Ap1m2, Ap1s3, Ap3b2, Apba2, Apcdd1, Apela, Hap1, Aplp1, Apoa5, Apol7d, Aqp2,
Aqp3, Aqp5, Aqp6, Areg, Arfgef3, Arhgap4, Arhgef16, Arid3c, Arnt2, Arpc1b, Arsj, Dok1, Arvcf, Arx, Ascl4, Ascl5, Asic1, Bnc1, Asic2, Asns, Asphd2, Atcayos, Atoh7, Atp10a, Atp12a, Atp13a4,
Atp2a3, Atp2b3, Atp2c2, Atp6v1c2, Atp8a2, Avpr1a, Azgp1, B130024G19Rik, B3gat2, B3gnt7, B4galnt2, B4galnt3, B4galnt4, B4galt6, Baiap2l1, Baiap3, Barx1, Basp1, Batf3, BC005764, BC016579, BC021891, BC030476, BC048507, BC055111,
BC061194, Bcat1, Bdnf, Bend4, Bend6, Bhlha9, Bhlhe22, Bhmt2, Bicdl1, Bmp2, Bmp4, Bmp6, Bmp8a, Bmp8b, Bmper, Bmpr1a, Bnc2, Boll, Brinp2, Bsn, C130021I20Rik, C130026L21Rik, C130074G19Rik, C1ql1, C1qtnf4,
C230024C17Rik, C2cd4a, C2cd4b, Ca10, Ca11, Ca12, Ca2, Ca3, Ca4, Ca7, Cacna1f, Cacna2d1, Cacna2d3, Cacnb3, Cacng2, Cacng5, Cacng6, Cacng7, Cadm2, Cadps, Calb1, Calb2, Calca, Calcb, Calhm6,
Camk1d, Camk4, Camkv, Card14, Carmil1, Cartpt, Caskin1, Casr, Catsperz, Cbarp, Cbln2, Cbs, Ccbe1, Ccdc106, Ccdc13, Ccdc177, Ccdc182, Ccdc183, Ccdc185, Ccdc3, Ccdc85a, Ccdc92, Ccer2, Cckbr, Ccna1,
Ccr2, Cd164l2, Cd24a, Cd3e, Cd3g, Cd48, Cdc14b, Cdca7l, Cdh1, Cdh11, Cdh24, Cdh3, Cdh6, Cdhr1, Cdk5r2, Cdkn2a, Cdo1, Cdx4, Celf2, Celf3, Celf6, Celsr2, Cenpv, Cerkl, Cers1,
Ces3a, Cfap43, Cfap58, Cfap65, Cfap74, Cfap77, Cfap90, Cfap95, Cfc1, Cftr, Cgn, Cgref1, Chat, Chdh, Chga, Chgb, Chn2, Chodl, Chpf, Chrdl2, Chrm3, Chrm4, Chrna3, Chrnb2, Chrnb4,
Chrnd, Chst10, Chst5, Cibar2, Cimip2c, Cimip3, Cited1, CK137956, Ckmt1, Cldn11, Cldn23, Cldn3, Cldn6, Cldn7, Cldn9, Clec10a, Clgn, Clic6, Clmn, Clmp, Clstn2, Clstn3, Clvs2, Cmklr1, Cmklr2,
Cnih3, Cnksr2, Cntn1, Cntn5, Cntnap2, Cntnap5c, Cobl, Coch, Col11a1, Col12a1, Col14a1, Col15a1, Col17a1, Col18a1, Col1a1, Col1a2, Col25a1, Col26a1, Col5a3, Col9a2, Colgalt2, Coro1a, Coro2a, Cpeb1, Cplx1,
Cplx2, Cplx3, Cpm, Cpne2, Cpne4, Cpne5, Cpne6, Cpne7, Cpxm1, Cpxm2, Cpz, Crabp1, Crabp2, Cracdl, Crb2, Crb3, Crispld2, Crx, Cryaa, Cryba2, Crygb, Crym, Csmd1, Csmd3, Csrnp3,
Cthrc1, Ctnnd2, Cttnbp2, Ctxn2, Ctxnd1, Cutal, Cxadr, Cxcl14, Cxcl2, Cxcl3, Cxcl5, Cyb5r2, Cybrd1, Cygb, Cpn1, Cyp2s1, Cyp4f18, Cyp4f39, Cyp4x1, Cyp7b1, D230030E09Rik, D430041D05Rik, D630003M21Rik, D730050B12Rik, D7Ertd143e,
D930007P13Rik, D930020B18Rik, D930028M14Rik, D930032P07Rik, Dab1, Dact1, Dact2, DBC1, Dbn1, Dbx2, Dcdc2a, Dchs1, Dclk1, Ddx25, Ddx4, Ddx43, Degs2, Dennd3, Dgkb, Dgkg, Dgki, Dgkk, Dhh, Dio3, Dio3os,
Dipk1c, Diras1, Dkk1, Dkk2, Dkkl1, Dleu7, Dlg3, Dlgap2, Dlgap3, Dlgap4, Dlk1, Dlk2, Dll3, Dll4, Dlx1, Dlx3, Dlx4os, Dmbx1, Dmc1, Dmgdh, Dmrt1, Dmrt3, Dmrta1, Dmrta2, Dmrtb1,
Dmrtc2, Dmtn, Dnaaf11, Dnaaf6, Dnah11, Dnah9, Dnai3, Dnajb3, Dnajc6, Dner, Dock10, Dock11, Dock3, Dok6, Dpp10, Dppa3, Dpy19l2, Dpys, Dpysl4, Draxin, Drc5, Drd1, Drd2, Drd5, Drgx,
Dsc3, Dscam, Dscaml1, Dsg2, Dtx1, Duox2, Duoxa1, Dusp14, Dusp15, Dusp2, Dusp26, Dync1i1, Dync2i1, Dzip1, E030013I19Rik, E2f7, Ebf1, Ebf4, Ecel1, Echdc2, Ecrg4, Edil3, Edn3, Eef1a1, Efcab10,
Efcab6, Efemp1, Efna5, Egfem1, Egfl6, Egflam, Egfr, Elapor1, Elapor2, Elmod1, Elovl2, Elovl3, Elovl4, Elovl7, Emb, Emid1, Emilin2, Emilin3, Eml5, Emx2, Emx2os, En1, En2, Enox1, Enpp7,
Enthd1, Entpd3, Entrep2, Eomes, Epb41l1, Epb41l3, Epcam, Epdr1, Epha10, Epha5, Epha6, Ephb2, Ephb3, Ephx4, Epn3, Epop, Eps8l1, Epo, Erbb4, Erc2, Ereg, Ermn, Espn, Esrrg, Esx1,
Etnk2, Etnppl, Evpl, Evx2, Exoc1l, Exph5, Eya1, Eya2, Eya4, F2rl1, F3, F5, F630042J09Rik, Fa2h, Faah, Fabp3, Fads6, Faim2, Fam110c, Fam131c, Fam135b, Fam162b, Fam163a, Fam167a, Fam169a, Fam171a2,
Fam171b, Fam174b, Fam184a, Fam184b, Fam187b, Fam20c, Fam229a, Fam241b, Far2, Fat4, Faxc, Fbln1, Fbln7, Fbn1, Fbn2, Fbp1, Fbxl2, Fbxo2, Fbxo27, Fbxo39, Fbxo44, Fcgr1, Fcho1, Ferd3l, Fermt1,
Fezf1, Ffar3, Ffar4, Fgf13, Fgf15, Fgf18, Fgf20, Fgf4, Fgf5, Fgfr4, Fhod3, Fibin, Figla, Fignl2, Flrt2, Flt1, Flt3, Fn1, Fndc3c1, Fndc4, Foxa1, Foxa3, Foxc1, Foxd1, Foxd2,
Foxd2os, Foxd4, Foxe1, Foxe3, Foxg1, Foxi2, Foxi3, Foxl2, Foxl3, Foxn4, Foxo6, Foxp2, Foxq1, Foxr1, Fras1, Frem1, Frem3, Frmd3, Frmd4b, Frmd5, Frmpd1, Frrs1l, Fscn1, Fsd1, Fst,
Fstl1, Fstl4, Fxyd7, Fzd10, Fzd10os, Gabra2, Gabra4, Gabrd, Gabrg3, Gabrq, Gad1os, Gal, Gal3st1, Galnt13, Galnt14, Galnt16, Galnt3, Galnt9, Galr1, Galr3, Garin3, Gas2l2, Gata3, Gata4, Gata5,
Gata5os, Gatm, Gbx2, Gcgr, Gcm2, Gcnt4, Gdap1l1, Gdf1, Gdnf, Gfi1b, Gfpt2, Gfra1, Gfra3, Ggt7, Ghsr, Gipc3, Gja3, Gjb3, Gjb6, Gjd2, Gjd2os, Gldc, Gldn, Glipr2, Glis1,
Glp1r, Glrb, Glt1d1, Gm10421, Gm10684, Gm11110, Gm11240, Gm11529, Gm11992, Gm12830, Gm13629, Gm14207, Gm14858, Gm16063, Gm16548, Gm16551, Gm16702, Gm19303, Gm19345, Gm20554, Gm2061, Gm266, Gm5089, Gm5095, Gm5134,
Gm5148, Gm53, Gm5468, Gm5878, Gm6116, Gm9767, Gm9899, Gm9962, Gnal, Gnas, Gnaz, Gnb4, Gng13, Gng4, Gnmt, Golm2, Gp1bb, Gpc2, Gpc3, Gpc5, Gpm6a, Gpm6b, Gpnmb, Gpr101, Gpr139,
Gpr156, Gpr176, Gpr25, Gpr27, Gpr37, Gpr45, Gpr50, Gpr6, Gpr68, Gpr83, Gprc5c, Gprin1, Gprin2, Grb10, Grb7, Greb1, Greb1l, Grem1, Grem2, Grhl2, Grhl3, Grid2, Grid2ip, Grik2, Grik4,
Grin1os, Grin2b, Grm1, Grm3, Grm4, Grm5, Grm6, Grm7, Grtp1, Gsc, Gsc2, Gsg1l, Gspt2, Gtf2a1l, Ngb, Gucy1a2, Gulo, Gxylt2, H2-M5, H2-Q1, H2-Q2, H2-T3, H2-T5, H2bc27, Hand1,
Hand2, Hapln4, Hapstr2, Has2, Hba-x, Hck, Hcn2, Hcn4, Hcrtr1, Hecw2, Henmt1, Hes2, Hes3, Hesx1, Hfm1, Hhex, Hid1, Hjv, Hmga2, Hmgcll1, Hmx1, Hmx3, Hnf1b, Hook1, Hotair,
Hoxa1, Hoxa10, Hoxa11, Hoxa13, Hoxa2, Hoxa4, Hoxa5, Hoxa7, Hoxb1, Hoxb13, Hoxb2, Hoxb8, Hoxc10, Hoxc11, Hoxc12, Hoxc13, Hoxc4, Hoxd1, Hoxd10, Hoxd11, Hoxd13, Hoxd3, Hoxd3os1, Hoxd4, Hpcal4,
Hpgd, Hpse, Hpse2, Hrk, Hs3st2, Hs3st3a1, Hs3st4, Hs3st5, Hs3st6, Hs6st3, Htr1b, Htr1d, Htr1f, Htr2c, Htr4, Htr5a, Htr5b, Htr7, Htra3, Hunk, Ica1l, Ifnlr1, Igf2bp3, Igf2os, Igfbp2,
Igfbp5, Igfbpl1, Ikzf1, Ikzf3, Il12rb2, Il16, Il17ra, Il17rb, Il18r1, Il20ra, Ildr1, Ildr2, Ina, Inhbb, Insm1, Insrr, Insyn1, Iqsec3, Irf4, Irs3, Irx5, Irx6, Isl1, Isl2, Ism1,
Itga11, Itga4, Itga7, Itgb3, Itgb8, Itpr3, Jag2, Jakmip2, Jakmip3, Jhy, Jph1, Kank1, Kank4, Kbtbd11, Kcnab1, Kcnc2, Kcnc4, Kcnd3, Kcne5, Kcng3, Kcnh1, Kcnh4, Kcnh7, Kcnh8, Kcnip1,
Kcnj10, Kcnj12, Kcnj6, Kcnj8, Kcnj9, Kcnk1, Kcnk10, Kcnk12, Kcnk15, Kcnk2, Kcnk9, Kcnma1, Kcnmb2, Kcnmb4, Kcnn2, Kcnn3, Kcnq3, Kcnq5, Kcns1, Kcnt2, Kcnv1, Kctd1, Kctd15, Kctd16, Kctd19,
Kdf1, Kdr, Khdrbs2, Kif12, Kif1a, Kif21b, Kirrel2, Kis2, Kit, Klb, Klc3, Klf14, Klf5, Klhdc8a, Klhl32, Klk13, Klrg2, Kndc1, Kremen2, Krt12, Krt17, Krt18, Krt19, Krt2, Krt7,
Krt71, Krt72, Krt83, Krt9, Krtap17-1, Krtdap, Ksr2, L1cam, L3mbtl4, Lad1, Lamc2, Lbhd2, Lbx1, Nrl, Lefty1, Lefty2, Lemd1, Lepr, Lfng, Lgals12, Lgals3, Lgi3, Lhcgr, Lhfpl2, Lhfpl3,
Lhfpl4, Lhx3, Lhx4, Lhx5, Lhx8, Lhx9, Lin28b, Lin7a, Lin7b, Lingo4, Lmtk3, LOC666331, Lox, Loxhd1, Lpar1, Lpar3, Lpcat2, Lpcat2b, Lrat, Lrrn4, Lrfn1, Lrfn2, Lrfn5, Lrp2, Lrrc10b,
Lrrc15, Lrrc17, Lrrc23, Lrrc34, Lrrc36, Lrrc4, Lrrc4b, Lrrc75b, Lrrc8e, Lrrn1, Lrrn2, Lrrtm1, Lsr, Ltbp2, Ltbp4, Lvrn, Ly75, Lypd1, Lypd4, Lypd6, Lypd6b, Mael, Maf, Magel2, Mal,
Mall, Maneal, Mansc4, Map3k15, Map3k9, Map6d1, Map7, Map7d2, Mapk15, Mapk4, Mapk8ip1, Mapk8ip2, Ebf3, Marchf10, Marchf11, Marchf4, Mark1, Marveld3, Mast4, Matk, Matn2, Matn3, Mbnl3, Mboat1, Mc3r,
Mcc, Mcidas, Mcmdc2, Mctp1, Mctp2, Mcub, Mecom, Med12l, Medag, Megf10, Megf6, Mei1, Mei4, Meiob, Meioc, Meis3, Met, Mfsd2a, Mfsd6l, Mgat4d, Mir1188, Mir1247, Mir124a-1, Mir124a-1hg, Mir129-2,
Mir130b, Mir137, Mir153, Mir183, Mir1897, Mir1900, MIR193, Mir1963, Mir196a-2, Mir196b, Mir1983, Mir199b, Mir212, Mir290a, Mir291a, Mir291b, Mir292, Mir301b, Mir3078, Mir3093, Mir341, Mir34b, Mir375, Mir483, Mir5126,
Mir615, Mir7-2, Mir96, Mira, Mixl1, Mkx, Mlph, Mmd2, Mme, Mmp16, Mmp2, Mmp23, Mmp25, Mnx1, Mogat2, Morn4, Moxd1, Mpv17l, Mpzl2, Mrc2, Mrgprg, Mroh5, Msc, Msx3, Mt3,
Mtag2, Mtarc1, Mtcl3, Mtmr7, Mtnr1a, Mtnr1b, Mtus2, Myb, Mycl, Myo16, Myo5c, Myod1, Myof, Myt1, Myt1l, N28178, Nacad, Nalcn, Nanos1, Nanos2, Nap1l2, Ncam2, Ncan, Nccrp1, Ncmap,
Ncs1, Nebl, Necab1, Nell1, Nell2, Neurl1a, Neurod1, Neurog1, Neurog2, Neurog3, Nfasc, Nfe2l3, Ngf, Nhlh2, Ninl, Nipal1, Nipal4, Nipsnap1, Nkain2, Nkain3, Nkain4, Nkx2-2os, Nkx2-3, Nkx2-4, Nkx2-5,
Nkx2-6, Nkx3-1, Nlgn1, Nmu, Nog, Nol4, Noto, Notum, Nox4, Noxa1, Npas2, Npas4, Npbwr1, Npffr1, Npffr2, Nphs1os, Nphs2, Npnt, Nppc, Npsr1, Nptx1, Nptx2, Nptxr, Npw, Npy,
Npy1r, Npy2r, Npy5r, Nr2f1, Nr2f1os, Nr4a3, Nr5a1, Nrg1, Nrg2, Nrg3, Nrgn, Nrip3, Nrn1, Nrsn1, Nrtn, Nsg1, Nsun7, Nt5c1a, Nt5c2, Nt5e, Ntf3, Ntn4, Ntng1, Ntrk1, Ntrk3,
Ntsr1, Nup62cl, Nxnl2, Nxph1, Nxph4, Ocln, Olfm1, Olig3, Onecut2, Ooep, Opcml, Oprd1, Oprm1, Or10c1, Or10h28, Or10q3, Or13c7b, Or2b11, Or2bd2, Or2i1, Or52n3, Or6e1, Or6n2, Osbpl6, Osr2,
Otop1, Otop3, Otp, Otud7a, Otulinl, Otx2os1, Ovol2, Oxct2a, Oxtr, P4ha3, Pacsin1, Padi2, Pamr1, Pantr1, Papln, Papolb, Papss2, Paqr5, Pard6b, Pawr, Pax1dt, Pax3, Pax5, Pax6, Pax7,
Pax8, Pbx4, Pcdh10, Pcdh11x, Pcdh17, Pcdh9, Pcdhac1, Pcdhac2, Pcnx2, Pcolce2, Pcsk1, Pcsk1n, Pcsk2os1, Pcsk9, Pde10a, Pde11a, Pde4dip, Pde6b, Pde8b, Pdgfc, Pdzk1ip1, Peli3, Penk, Perp, Pex5l,
Pfdn4, Pfn3, Pgap6, Pgcka1, Phactr2, Phf8l, Phlda2, Phldb3, Phox2a, Phox2b, Phyhipl, Pigz, Pik3ap1, Pip5k1b, Pitpnm3, Pitx2, Pitx3, Pkdrej, Pkib, Pkp1, Pla2g10, Pla2g2a, Plaat5, Plbd1, Plcd4,
Plcg2, Pld5, Plek2, Plekhd1, Plekhd1os, Plekhg6, Pllp, Plpp4, Plppr1, Plppr5, Pls1, Ccn3, Pm20d2, Pnma2, Pnma8a, Podn, Podxl, Podxl2, Pom121l2, Pomc, Popdc1, Popdc3, Pou2f3, Pou3f1, Pou3f2,
Pou4f1, Ppef2, Ppfia2, Ppm1e, Ppp1r1a, Ppp1r1b, Ppp1r2-ps3, Ppp2r2c, Prdm13, Prdm16, Prdm6, Prdm8, Prelid3a, Mbp, Prima1, Prkaa2, Prkar1b, Prkar2b, Prkcb, Prkcg, Prkch, Prkcz, Prkg2, Rax, Prlh,
Prlhr, Prok2, Prokr2, Prph, Prr15l, Prr16, Prr23a3, Prrt3, Prss12, Prss16, Prss41, Prss50, Prss56, Prtg, Psd2, Psors1c2, Ptch2, Ptchd1, Ptchd3, Ptchd4, Ptf1a, Ptgdr, Ptger4, Ptges, Ptgis,
Ptgs2, Ptgs2os, Pth2, Pth2r, Pthlh, Ptpn13, Ptprn, Ptpro, Ptprr, Ptprt, Ptprz1, Pvalb, Pxdc1, Pygo1, Qrfpr, Qrfprl, Rab11fip1, Rab11fip4, Rab15, Rab37, Rab39a, Rab3b, Rab3c, Rab6b, Rad51ap2,
Rag1, Rai14, Ralyl, Ramp2, Rap1gap, Rap1gap2, Rapgef4, Rapgefl1, Rarres1, Rasd2, Rasef, Rasgef1a, Rasgef1c, Rasgrf1, Rasgrf2, Rasgrp1, Rasl10a, Rasl10b, Rassf5, Rassf6, Raver2, Rbm20, Rbm46, Rbm46os, Rbmxl2,
Reep1, Reln, Rem2, Rerg, Resp18, Ret, Rflna, Rfx4, Rfx6, Rgma, Rgs10, Rgs11, Rgs17, Rgs22, Rgs8, Rhcg, Rhoj, Ribc2, Ric3, Rimkla, Rimklb, Rims1, Rims2, Cck, Ripk2, Ripk3,
Ripply2, Rlbp1, Rln3, Rmst, Rnf112, Rnf182, Rnf208, Rnf220, Ror2, Rph3a, Rpl17, Rpp25, Rprm, Rprml, Rps6kl1, Rragb, Rragd, Rsph9, Rspo2, Rspo3, Rspo4, Rtn1, Rtn4r, Rtn4rl2, Rundc3a,
Rxrg, Ryr1, S100a8, S1pr5, Sack1f, Sall3, Samd14, Satb1, Satb2, Sbspon, Scara3, Scg3, Scgn, Scin, Scml4, Scn1a, Scn1b, Scn3b, Scn4b, Scn5a, Scn8a, Scn9a, Scnn1a, Scnn1b, Scnn1g,
Scrn1, Sct, Scube2, Scube3, Sdk1, Sdk2, Tdh, Sec14l3, Sectm1b, Sel1l3, Sema3e, Sema4a, Sema4d, Sema4f, Sema4g, Sema5b, Septin5, Septin9, Serp2, Serpine2, Sertad4b, Sertm1, Sez6l, Sfrp1, Sfrp4,
Sfta3, Sgcz, Sgk1, Sgpp2, Sh2d4a, Sh3gl2, Sh3gl3, Sh3pxd2b, Sh3rf3, Shank2, Shank3, Shc3, Shcbp1l, Shd, She, Shh, Shisa2, Shisa3, Shisa6, Shisal2a, Shisal2b, Shtn1, Siah3, Sim1, Sim2,
Skor2, Slain1, Slamf8, Slc10a4, Slc13a2, Slc13a3, Slc13a5, Slc15a1, Slc16a12, Slc16a3, Slc17a6, Slc17a7, Slc17a8, Slc18a2, Slc1a1, Slc1a6, Slc22a3, Slc24a4, Gda, Slc25a21, Slc25a48, Slc26a4, Slc26a5, Slc27a2, Slc28a3,
Slc29a4, Slc2a13, Slc30a2, Slc30a3, Slc34a2, Slc35d3, Slc35f1, Slc35f2, Slc35f3, Slc35f4, Slc38a1, Slc41a2, Slc43a1, Slc44a3, Slc44a5, Slc45a1, Slc46a2, Slc47a1, Slc47a2, Slc4a10, Slc4a11, Slc4a4, Slc5a1, Slc5a4a, Slc5a8,
Slc60a1, Slc60a2-ps1, Slc6a11, Slc6a15, Slc6a17, Slc6a2, Slc6a20a, Slc6a3, Slc6a4, Slc6a5, Slc6a7, Slc7a10, Slc7a14, Slc7a2, Slc7a4, Slc7a8, Slc8a3, Slc9a2, Slc9a3, Slco2a1, Slco4c1, Slit3, Slitrk1, Slitrk3, Smc1b,
Smim43, Smoc2, Snap91, Sncb, Snhg11, Snord58b, Snph, Sntg1, Snx22, Snx31, Sobp, Sorcs1, Sorl1, Sowahd, Sox1, Sox10, Sox11, Sox14, Sox18, Sox1ot, Sox2, Sox3, Sox6, Sox8, Sp6,
Sp7, Sp8, Sp9, Spaca1, Spaca3, Spata18, Spata3, Spdya, Spesp1, Spint2, Spire2, Spock3, Spon1, Sprn, Spsb4, Sptb, Sptbn2, Sptbn4, Srd5a2, Srrm4, Srsf12, Sst, Sstr5, St6gal2, St8sia1,
St8sia5, St8sia6, Stac, Stag3, Stard10, Stbd1, Steap1, Steap2, Stk26, Stk32a, Stk32b, Stk33, Stmn2, Stra6, Stra6l, Stum, Stxbp2, Stxbp5l, Sulf1, Sult2b1, Sun3, Susd1, Susd5, Sv2c, Svep1,
Sycp2, Syn1, Syn2, Syndig1, Syndig1l, Sypl2, Syt1, Syt10, Syt12, Syt13, Syt14, Syt15, Syt16, Syt17, Syt4, Syt6, Syt9, Tac1, Tafa1, Tafa2, Tafa3, Tafa4, Tal2, Tbc1d1, Tbr1,
Tbx15, Tbx2, Tbx20, Tbx21, Tc2n, Tceal3, Tcf15, Tcf20, Tcf21, Tcfl5, Tcp11, Tdrd1, Tdrd5, Tdrp, Tekt3, Tektl1, Tesc, Tex26, Tfap2a, Tfap2b, Tfcp2l1, Tfr2, Tgfa, Tgfbi, Tgm1,
Thbs4, Thpo, Thrb, Thsd7b, Tiam2, Tlcd4, Tll1, Tlx2, Tm6sf1, Tmc5, Tmc7, Tmeff2, Tmem108, Tmem117, Tmem121b, Tmem130, Tmem132cos, Tmem132d, Tmem132e, Tmem145, Tmem151a, Tmem151b, Tmem171, Tmem178, Tmem179,
Tmem198, Tmem200a, Tmem200c, Tmem215, Tmem221, Tmem229a, Tmem235, TMEM28, Tmem45b, Tmem54, Tmem59l, Tmem63c, Tmem74b, Tmem91, Tmod2, Tnfaip6, Tnfaip8l3, Tnfrsf11a, Tnfrsf11b, Tnfrsf25, Tnfrsf8, Tnfsf11, Tnfsf9, Tnk1, Tomm20l,
Tpbgl, Tpm2, Trabd2b, Traf1, Tram1l1, Trank1, Trh, Trhde, Trib3, Trim14, Trim15, Trim2, Trim29, Trim47, Trim50, Trim58, Trnp1, Trpc1, Trpc3, Trpc4, Trpc5, Trpc6, Trpm3, Trpm6, Tshr,
Tspan13, Ttbk1, Ttc22, Ttc34, Ttc9, Ttll8, Ttpa, Tubb3, Twist1, Ube2ql1, Uchl1, Ucn, Ucp1, Uggt2, Ugt1a5, Ugt8a, Unc5c, Unc5d, Unc80, Uncx, Upk3bl, Urad, Usp44, Vash2, Vat1l,
Vax2os, Vcan, Vdr, Veph1, Vgll2, Vgll3, Vipr1, Vipr2, Vldlr, Vsnl1, Vstm2a, Vstm2l, Vstm4, Vstm5, Vsx1, Vsx2, Vwa5b1, Vwc2, Wasf3, Wbp2nl, Wdr86, Wee2, Wfdc2, Wfdc21, Wif1,
Wipf1, Wnt10a, Wnt2b, Wnt3, Wnt3a, Wnt7b, Wnt9b, Wscd1, Wt1, Wwc1, Xkr4, Xkr6, Xkr7, Ybx2, Zar1, Zbtb8b, Zcchc18, Zdbf2, Zdhhc2, Zeb2os, Zfhx4, Zfp296, Zfp385b, Zfp385c, Zfp488,
Zfp503, Zfp518a, Zfp536, Zfp612, Zfp641, Zfp68, Zfp783, Zfp804a, Zfp804b, Zfp811, Zfp819, Zfp872, Zfp941, Zic2, Zic3, Zic4, Zic5, Zkscan16, Zkscan2, Zswim2, Zswim5, Zyg11a

Gene list: H3K27me3 heart mm9
